# LINC01701

Organism: Homo sapiens
Source: Enrichr library lncHUB lncRNA Co-Expression
Set type: genes whose expression correlates most with the named gene across public RNA-seq samples
Resource: https://amp.pharm.mssm.edu/lnchub/

Genes (100):
ULBP2, OR8U3, SDC1, STX6, TCERG1L, TMEM163, TSHR, MPZL3, CBY2, MAGEA3, GJB6, GJB7, IRF3, CACNA1I, ADGRF4, TCAF2, THBD, NKX2-1, HHEX, MUC15, ELMO3, CHLSN, PFDN2, PERP, CFAP251,
NIT1, USP17L26, TSTD1, CNGB3, IRF6, CSTL1, DAPK2, TMEM243, S100A2, ALS2CL, CSAG1, GJB2, CSAG3, UNC13C, MAGEA1, SACK1A, USP17L28, EPHA4, TAS2R38, NECTIN4, KLC3, LAD1, USB1, DUOX1, TRADD,
S100A9, USP17L19, LIPG, GRHL1, SMCO2, LGALS7, SNAPC1, S100A14, MAGEA11, PPARD, DEFB133, IER5, CTSB, DUOXA1, OR10C1, RNF128, USP17L22, CDC50B, DUOX2, TRIM7, F11R, ATL2, LGALS7B, SFTA3, HSPA6,
LMO3, SLC24A4, LCN12, MPZL2, MAGEA6, FOXE1, ST3GAL5, USP17L18, TXNDC17, FBF1, TCAF2C, USP17L23, SH2D3A, TG, EFHD2, ZBED2, ALG1L1P, C1orf56, IL36R, PPP1R14C, CSAG2, RIOX2, DRAP1, USP17L5, NPC2
